Organism: Homo sapiens
Source: singleCellBase
Tissue: Lung

Markers, PMID 32479746 (1):
SFTPB

Cell type: Type ii alveolar cells, Lung
Papers: Host-Viral Infection Maps Reveal Signatures of Severe COVID-19 Patients
